MP_ABNORMAL_SARCOMERE_LENGTH
Mus musculus, MSigDB 2026.2.Mm, Mammalian Phenotype Ontology

any anomaly in the distance between Z bands in the sarcomere

Exact source: MP:0014919

Members (13):
3425401B19Rik Actn2 Cap2 Cxadr Hspb7 Kalrn Lmod2 Lmod3 Neb Rangrf Rbm20 Ttn Xirp1
